# GO0030837 negative regulation of actin filament polymerization

Organism: Mus musculus
Source: miEAA, miRWalk GO mature

microRNAs (6):
- mmu-miR-124-3p
- mmu-miR-17-5p
- mmu-miR-301b-3p
- mmu-miR-30e-5p
- mmu-miR-340-5p
- mmu-miR-541-5p
